Relations of Homo sapiens PCBP1 in curated interaction databases, through Pathway Commons

PCBP1 interacts with AAR2 (BioGRID) [PMID 28515276]; ACAT2 (BioGRID) [PMID 26344197]; ACE2 (BioGRID) [PMID 36057605]; ACIN1 (BioGRID) [PMID 27684187]; ACO2 (BioGRID) [PMID 27684187]; ACOT7 (BioGRID) [PMID 26344197]; ACP1 (BioGRID) [PMID 26344197]; ACTG1 (BioGRID) [PMID 35831314]; ACTR6 (IntAct) [PMID 17353931]; ADARB1 (BioGRID) [PMID 32433965]; ADK (BioGRID) [PMID 26344197]; ADRB2 (BioGRID) [PMID 23798571]; ADSL (BioGRID) [PMID 27684187]; ADSS2 (BioGRID) [PMID 27684187]; AGO2 (BioGRID) [PMID 29955039]; AHCY (IntAct) [PMID 28877994]; AHNAK (BioGRID) [PMID 35102251]; AIMP2 (BioGRID) [PMID 35546148]; AKR1A1 (BioGRID) [PMID 26344197]; ANAPC10 (HPRD) [PMID 15456888]; ANG (IntAct) [PMID 28777577]; ANKRD55 (BioGRID) [PMID 31620119]; ANLN (BioGRID) [PMID 31586073]; ANO7 (BioGRID) [PMID 32176628]; ANP32A (IntAct/BioGRID) [PMID 21988832].
PCBP1 interacts with ANXA11 (BioGRID) [PMID 26344197]; ANXA7 (BioGRID) [PMID 26344197]; AP2M1 (IntAct/BioGRID) [PMID 27684187, 37219487]; API5 (BioGRID) [PMID 27684187]; APOE (BioGRID) [PMID 27684187]; APP (BioGRID) [PMID 21832049]; AR (BioGRID) [PMID 35785414]; ARF4 (BioGRID) [PMID 27684187]; ARGLU1 (BioGRID) [PMID 27684187]; ARHGAP4 (BioGRID) [PMID 26344197]; ARIH1 (BioGRID) [PMID 35102251]; ASXL1 (BioGRID) [PMID 36180891]; ASXL2 (BioGRID) [PMID 36180891]; ASXL3 (BioGRID) [PMID 36180891]; ATF1 (BioGRID) [PMID 27684187]; ATF2 (BIND/IntAct/BioGRID) [PMID 15546613, 22304920]; ATG9A (IntAct) [PMID 37219487]; ATP5F1B (BioGRID) [PMID 35102251]; ATP6V1C1 (BioGRID) [PMID 35831314]; ATXN2L (BioGRID) [PMID 27684187]; ATXN3 (BioGRID) [PMID 30455355]; AURKB (BioGRID) [PMID 31586073]; AXL (IntAct/BioGRID) [PMID 31980649]; B2M (IntAct) [PMID 28169297]; BAP1 (BioGRID) [PMID 35446349].
PCBP1 interacts with BAX (BioGRID) [PMID 26344197]; BCAR3 (IntAct) [PMID 17353931]; BCL2L1 (BioGRID) [PMID 27684187]; BICD2 (BioGRID) [PMID 28718761]; BIRC3 (BioGRID) [PMID 30948266]; BMP4 (BioGRID) [PMID 27684187]; BMPR1A (BioGRID) [PMID 27684187]; BOLA1 (BioGRID) [PMID 26344197]; BOLA2 (BioGRID) [PMID 27684187]; BOLA2B (BioGRID) [PMID 27684187]; BRCA1 (BioGRID) [PMID 26831064]; BRD4 (IntAct/BioGRID) [PMID 22761572, 31239290]; BTF3 (BioGRID) [PMID 33644029]; C16orf96 (BioGRID) [PMID 35102251]; CAMK2A (IntAct/BioGRID) [PMID 31980649]; CAMSAP2 (BioGRID) [PMID 27684187]; CAND1 (IntAct/BioGRID) [PMID 21145461, 35102251]; CAPZA1 (BioGRID) [PMID 35102251]; CARHSP1 (BioGRID) [PMID 26344197]; CAV3 (IntAct/BioGRID) [PMID 21988832]; CCAR2 (BioGRID) [PMID 32152128]; CCN1 (BioGRID) [PMID 27684187]; CCND1 (BioGRID) [PMID 21654808]; CCNF (BioGRID) [PMID 33729478, 36114006]; CCNT1 (BioGRID) [PMID 27684187].
PCBP1 interacts with CCT3 (BioGRID) [PMID 27684187, 35102251]; CCT4 (BioGRID) [PMID 27684187, 35102251]; CCT6A (BioGRID) [PMID 35102251]; CCT8 (BioGRID) [PMID 35102251]; CD2AP (BioGRID) [PMID 35102251]; CD81 (BioGRID) [PMID 23463506]; CDC37 (IntAct/BioGRID) [PMID 26186194, 28514442, 33961781]; CDC5L (IntAct/BioGRID) [PMID 20467437]; CDC73 (BioGRID) [PMID 27462432]; CDH1 (BioGRID) [PMID 25468996]; CDK1 (BioGRID) [PMID 26344197]; CDK2 (BioGRID) [PMID 21319273]; CDK7 (BioGRID) [PMID 36042349]; CDK9 (BioGRID) [PMID 26209609, 27684187]; CDRT15P3 (BioGRID) [PMID 33961781]; CELF1 (BioGRID) [PMID 29395067]; CELF2 (IntAct/BioGRID/HPRD) [PMID 16713569]; CELF3 (BioGRID/HPRD) [PMID 16713569]; CFL1 (BioGRID) [PMID 26344197, 27684187]; CFTR (IntAct) [PMID 29924966, 36012204]; CHD3 (BioGRID) [PMID 28977666]; CHEK2 (IntAct/BioGRID) [PMID 23178491]; CHMP4B (BioGRID) [PMID 31586073]; CIC (BioGRID) [PMID 29844126]; CIT (BioGRID) [PMID 31586073].
PCBP1 interacts with CNDP2 (BioGRID) [PMID 35831314]; COPE (BioGRID) [PMID 27684187]; COPS5 (IntAct/BioGRID) [PMID 21145461]; CORO7 (BioGRID) [PMID 35102251]; COTL1 (BioGRID) [PMID 26344197]; CPS1 (BioGRID) [PMID 22939629]; CPSF7 (BioGRID) [PMID 27684187]; CPT1A (BioGRID) [PMID 22939629]; CRIP1 (BioGRID) [PMID 26344197]; CRY1 (BioGRID) [PMID 25756610]; CRY2 (BioGRID) [PMID 25756610]; CRYBB1 (IntAct/BioGRID) [PMID 28514442, 33961781]; CSNK2A2 (BioGRID) [PMID 35271311]; CTBP1 (IntAct) [PMID 31041561]; CTBP2 (BioGRID) [PMID 27684187]; CTCF (BioGRID) [PMID 27684187]; CTNNB1 (BIND/BioGRID) [PMID 15735679, 27684187]; CTSD (BioGRID) [PMID 26344197, 35831314]; CTTN (IntAct/BioGRID) [PMID 28877994, 35102251]; CUL1 (BioGRID) [PMID 27684187]; CUL2 (IntAct/BioGRID) [PMID 21145461]; CUL3 (BioGRID) [PMID 35563538]; CUL5 (IntAct/BioGRID) [PMID 21145461]; CUL7 (BioGRID) [PMID 24711643]; CYLD (BioGRID) [PMID 27591049, 35102251].
PCBP1 interacts with CYRIB (BioGRID) [PMID 26344197]; DARS1 (BioGRID) [PMID 35102251]; DARS1-AS1 (BioGRID) [PMID 31289203]; DAZAP1 (BioGRID) [PMID 26344197]; DCTN1 (BioGRID) [PMID 27684187]; DDRGK1 (BioGRID) [PMID 32807901]; DDX1 (BioGRID) [PMID 27684187]; DDX24 (BioGRID) [PMID 27684187]; DDX39B (BioGRID) [PMID 27684187]; DDX3X (BioGRID) [PMID 27684187]; DDX3Y (BioGRID) [PMID 27684187]; DDX41 (IntAct) [PMID 25920683]; DDX5 (BioGRID) [PMID 27684187, 35102251]; DDX52 (BioGRID) [PMID 27684187]; DDX6 (BioGRID) [PMID 27684187]; DES (BioGRID) [PMID 35102251]; DHX15 (BioGRID) [PMID 27684187]; DHX36 (BioGRID) [PMID 27684187]; DHX9 (BioGRID) [PMID 27684187]; DICER1 (IntAct) [PMID 21858095]; DIMT1 (BioGRID) [PMID 27684187]; DOT1L (BioGRID) [PMID 35850772]; DPYSL2 (BioGRID) [PMID 35102251]; DSTN (BioGRID) [PMID 26344197]; DUX4 (IntAct/BioGRID) [PMID 26816005].
PCBP1 interacts with DUX4L9 (IntAct/BioGRID) [PMID 26816005]; DVL2 (BioGRID) [PMID 36398662]; DVL3 (BioGRID) [PMID 27684187]; DYNLL1 (BioGRID) [PMID 26344197, 35831314]; DYNLL2 (BioGRID) [PMID 26344197]; E2F1 (BIND) [PMID 11799067, 15619620]; E2F3 (BIND) [PMID 11799067]; E2F4 (BIND) [PMID 11799067, 15525513, 15782160]; EBNA1BP2 (BioGRID) [PMID 27684187]; ECHS1 (BioGRID) [PMID 26344197]; ECT2 (BioGRID) [PMID 31586073]; EED (BioGRID) [PMID 24457600]; EEF1A1 (BioGRID) [PMID 27684187]; EEF1D (BioGRID) [PMID 26344197]; EEF2 (BioGRID) [PMID 27684187, 35102251]; EFTUD2 (BioGRID) [PMID 28515276]; EGLN3 (BioGRID) [PMID 26972000]; EIF1B (IntAct) [PMID 17353931]; EIF2AK2 (BioGRID) [PMID 27684187]; EIF2D (BioGRID) [PMID 27684187]; EIF2S2 (BioGRID) [PMID 27684187]; EIF3A (BioGRID) [PMID 35102251]; EIF3C (BioGRID) [PMID 35102251]; EIF3E (BioGRID) [PMID 27684187]; EIF3F (BioGRID) [PMID 35102251].
PCBP1 interacts with EIF3G (BioGRID) [PMID 35102251]; EIF4A2 (BioGRID) [PMID 35102251]; EIF4G1 (BioGRID) [PMID 35102251]; EIF4G2 (BioGRID) [PMID 35102251]; ELAVL1 (BioGRID) [PMID 19322201]; ELOB (BioGRID) [PMID 27684187]; ELOC (BioGRID) [PMID 27684187]; EMC4 (BioGRID) [PMID 27342126]; EMG1 (HPRD) [PMID 16713569]; EP300 (BioGRID) [PMID 33742100]; EPOP (IntAct/BioGRID) [PMID 27705803]; EPRS1 (BioGRID) [PMID 35102251]; ERCC3 (BioGRID) [PMID 27684187]; ERG (BioGRID) [PMID 21575865, 24591637]; ERH (BioGRID) [PMID 27684187]; ESF1 (BioGRID) [PMID 27684187]; ESR1 (BIND/BioGRID) [PMID 15345050, 33731348]; ESR2 (IntAct) [PMID 25604459]; EWSR1 (IntAct/BioGRID/HPRD) [PMID 16713569, 27684187]; EZH2 (BioGRID) [PMID 36517590]; FAHD1 (BioGRID) [PMID 26344197]; FAM120A (BioGRID) [PMID 27684187]; FANCD2 (BioGRID) [PMID 31180492]; FASN (BioGRID) [PMID 35102251]; FBL (BioGRID) [PMID 27684187].
PCBP1 interacts with FBXO11 (BioGRID) [PMID 27684187]; FBXO6 (BioGRID) [PMID 22268729]; FBXO7 (BioGRID) [PMID 27503909]; FBXW7 (BioGRID) [PMID 33658012]; FKBP5 (BioGRID) [PMID 35831314]; FLI1 (BIND) [PMID 16007217]; FLNA (BioGRID) [PMID 35102251]; FN1 (BioGRID) [PMID 19738201]; FOXN2 (BioGRID) [PMID 28963376]; FOXO3 (BIND) [PMID 15688014]; FRK (IntAct/BioGRID) [PMID 26186194, 28514442, 33961781]; FSCN1 (BioGRID) [PMID 26344197]; FTH1 (BioGRID) [PMID 23640898]; FUBP1 (BioGRID) [PMID 22939629, 26344197]; FUBP3 (BioGRID) [PMID 26344197]; FUS (BioGRID) [PMID 27684187]; FXR2 (BioGRID) [PMID 27684187]; GABARAP (IntAct) [PMID 20562859]; GABARAPL1 (IntAct) [PMID 20562859]; GATA4 (BioGRID) [PMID 35182466]; GFER (BioGRID) [PMID 26344197]; GH1 (IntAct) [PMID 17353931]; GIGYF2 (BioGRID) [PMID 35102251]; GLOD4 (BioGRID) [PMID 26344197]; GNB2 (HPRD) [PMID 11591653].
PCBP1 interacts with GNL3 (BioGRID) [PMID 27684187]; GOLGA2 (BioGRID) [PMID 27684187]; GRHL1 (IntAct) [PMID 35013237]; GRHPR (BioGRID) [PMID 26344197]; GRN (IntAct) [PMID 26370502]; GRP (IntAct) [PMID 17928403]; GRWD1 (BioGRID) [PMID 29991511]; GSTK1 (IntAct) [PMID 17353931]; H1-2 (BioGRID) [PMID 35102251]; H1-3 (BioGRID) [PMID 27684187]; H4C1 (BioGRID) [PMID 30804502]; H4C11 (BioGRID) [PMID 30804502]; H4C12 (BioGRID) [PMID 30804502]; H4C13 (BioGRID) [PMID 30804502]; H4C14 (BioGRID) [PMID 30804502]; H4C15 (BioGRID) [PMID 30804502]; H4C16 (BioGRID) [PMID 30804502]; H4C2 (BioGRID) [PMID 30804502]; H4C3 (BioGRID) [PMID 30804502]; H4C4 (BioGRID) [PMID 30804502]; H4C5 (BioGRID) [PMID 30804502]; H4C6 (BioGRID) [PMID 30804502]; H4C8 (BioGRID) [PMID 30804502]; H4C9 (BioGRID) [PMID 30804502]; HARS1 (BioGRID) [PMID 35831314].
PCBP1 interacts with HDAC4 (BioGRID) [PMID 27684187]; HDAC6 (BioGRID) [PMID 35676659]; HDLBP (BioGRID) [PMID 35102251, 36244648]; HEBP1 (BioGRID) [PMID 26344197]; HERC2 (BioGRID) [PMID 29511261]; HEXIM1 (BioGRID) [PMID 29845934]; HIF1A (BIND/BioGRID) [PMID 15780936, 27320910]; HLA-B (IntAct) [PMID 17353931]; HLA-C (IntAct) [PMID 17353931]; HMGA1 (IntAct/BioGRID) [PMID 18850631]; HMGB2 (IntAct/BioGRID) [PMID 32867128]; HNF1B (BioGRID) [PMID 27684187]; HNRNPA0 (BioGRID) [PMID 27684187]; HNRNPA1 (BioGRID) [PMID 27684187]; HNRNPA2B1 (BioGRID) [PMID 27684187]; HNRNPA3 (BioGRID) [PMID 27684187]; HNRNPC (BioGRID) [PMID 27684187]; HNRNPD (BioGRID/HPRD) [PMID 9234743, 10373504, 26344197, 35831314]; HNRNPF (BioGRID) [PMID 35102251]; HNRNPH1 (BioGRID) [PMID 35102251, 35831314]; HNRNPH3 (BioGRID) [PMID 27684187]; HNRNPK (IntAct/BioGRID/HPRD) [PMID 16713569, 27684187]; HNRNPL (BioGRID) [PMID 27684187]; HNRNPLL (IntAct/BioGRID/HPRD) [PMID 16713569, 27684187]; HNRNPM (BioGRID) [PMID 27684187, 35102251, 35831314].
PCBP1 interacts with HNRNPR (BioGRID) [PMID 27684187]; HNRNPU (BioGRID) [PMID 27684187]; HSF1 (BioGRID) [PMID 36339263]; HSP90AA1 (IntAct/BioGRID) [PMID 26186194, 28514442, 33961781]; HSP90AA5P (IntAct/BioGRID) [PMID 26186194, 28514442, 33961781]; HSP90AB1 (IntAct/BioGRID) [PMID 26186194, 28514442]; HSPA13 (IntAct) [PMID 35914814]; HSPA1A (BioGRID) [PMID 32687490, 35102251]; HSPA1B (BioGRID) [PMID 32687490, 35102251]; HSPA1L (BioGRID) [PMID 35102251]; HSPA2 (BioGRID) [PMID 35102251]; HSPA5 (BioGRID) [PMID 35102251, 36042349]; HSPA7 (BioGRID) [PMID 32687490, 35102251]; HSPA8 (BioGRID) [PMID 32687490]; HSPA9 (BioGRID) [PMID 35831314]; HUWE1 (BioGRID) [PMID 25147182]; HYPK (BioGRID) [PMID 32296183]; IDH1 (BioGRID) [PMID 26344197]; IGBP1 (BioGRID) [PMID 22939629]; IGF2BP1 (BioGRID) [PMID 29395067]; IGF2BP2 (BioGRID) [PMID 27684187, 29395067]; IGF2BP3 (IntAct/BioGRID) [PMID 32296183]; IKBKE (IntAct) [PMID 17353931]; ILF2 (BioGRID) [PMID 27684187]; ILF3 (BioGRID) [PMID 27684187].
PCBP1 interacts with IMPDH2 (BioGRID) [PMID 27684187]; INAVA (BioGRID) [PMID 27684187]; ISG15 (BioGRID) [PMID 33024031]; ITGA4 (BioGRID) [PMID 22623428]; JUN (BIND/IntAct) [PMID 15546613, 25609649]; KAT6A (BioGRID) [PMID 36180891]; KDF1 (BioGRID) [PMID 32239614]; KHDRBS1 (BioGRID) [PMID 27684187]; KIF14 (BioGRID) [PMID 31586073]; KIF1B (BioGRID) [PMID 27684187]; KIF20A (BioGRID) [PMID 31586073]; KIF23 (BioGRID) [PMID 31586073]; KIF5B (BioGRID) [PMID 35102251]; KLF1 (IntAct/BioGRID) [PMID 32296183]; KPNA2 (BioGRID) [PMID 27684187]; KPNA3 (BioGRID) [PMID 27684187]; LARP7 (BioGRID) [PMID 26725010, 29845934]; LGALS1 (BioGRID) [PMID 26344197]; LGALS9 (BioGRID) [PMID 31995728]; LMNA (BioGRID/HPRD) [PMID 16248985, 19727227, 22412018, 26344197, 27684187]; LOXL2 (BioGRID) [PMID 31409639]; LRRK2 (IntAct) [PMID 31046837]; LSM12 (BioGRID) [PMID 26344197]; LUC7L (BioGRID) [PMID 27684187]; LUC7L2 (BioGRID) [PMID 27684187].
PCBP1 interacts with MACROH2A1 (BioGRID) [PMID 35102251]; MAP2K3 (BioGRID) [PMID 27684187]; MAP4 (BioGRID) [PMID 35102251]; MAP4K3 (IntAct/BioGRID) [PMID 25852190]; MAPT (IntAct) [PMID 26269332, 35063084]; MAST3 (IntAct/BioGRID) [PMID 25852190]; MATR3 (IntAct/BioGRID/HPRD) [PMID 16713569, 27684187]; MAU2 (BioGRID) [PMID 31010829]; MAVS (BioGRID) [PMID 35733260]; MBD1 (BIND) [PMID 14633992]; MBD2 (BIND) [PMID 14633992]; MBD3 (BIND) [PMID 14633992]; MBD5 (BioGRID) [PMID 36180891]; MBD6 (BioGRID) [PMID 36180891]; MCM2 (BioGRID) [PMID 25963833]; MCM5 (BioGRID) [PMID 27684187]; MECP2 (BIND) [PMID 14633992]; MED20 (BioGRID) [PMID 27684187]; MEPCE (BioGRID) [PMID 29845934]; MET (IntAct/BioGRID) [PMID 26186194, 28514442, 33961781]; METTL14 (IntAct/BioGRID) [PMID 29507755]; METTL3 (IntAct/BioGRID) [PMID 29507755]; MEX3C (BioGRID) [PMID 27684187]; MIF (BioGRID) [PMID 26344197]; MKI67 (BioGRID) [PMID 27684187].
PCBP1 interacts with MPI (BioGRID) [PMID 26344197]; MPRIP (BioGRID) [PMID 35102251]; MRE11 (BioGRID) [PMID 35102251]; MRPL4 (BioGRID) [PMID 27684187]; MRPS18A (BioGRID) [PMID 27684187]; MRPS2 (BioGRID) [PMID 27684187]; MRPS22 (BioGRID) [PMID 27684187]; MRPS34 (BioGRID) [PMID 27684187]; MTA2 (IntAct/BioGRID) [PMID 31980649]; MTCH2 (BioGRID) [PMID 27684187]; MYC (BIND/IntAct/BioGRID) [PMID 15780936, 17314511, 29467282, 36424410]; MYCN (BioGRID) [PMID 35013218]; MYO1D (BioGRID) [PMID 35102251]; MYO6 (BioGRID) [PMID 35102251]; MYO9B (BioGRID) [PMID 27684187]; NAA40 (BioGRID) [PMID 33916271]; NACA (BioGRID) [PMID 35102251]; NAPA (IntAct) [PMID 28877994]; NAPG (IntAct) [PMID 28877994]; NAT10 (BioGRID) [PMID 27684187]; NBR1 (BioGRID) [PMID 33545068]; NCBP1 (BioGRID) [PMID 27684187]; NCBP2 (IntAct) [PMID 32960270]; NCBP3 (IntAct) [PMID 32960270]; NCL (BioGRID) [PMID 27684187, 35102251].
PCBP1 interacts with NDN (IntAct/BioGRID) [PMID 32529326]; NDUFS7 (BioGRID) [PMID 27684187]; NEK4 (IntAct/BioGRID) [PMID 25798074]; NFKB1 (IntAct) [PMID 25609649]; NFX1 (BioGRID) [PMID 31059266]; NGB (BioGRID) [PMID 31405213]; NME2 (IntAct) [PMID 17353931]; NMRAL1 (BioGRID) [PMID 31796584]; NONO (BioGRID) [PMID 27684187]; NOP16 (BioGRID) [PMID 27684187]; NOS2 (BioGRID) [PMID 23438482]; NOVA1 (IntAct/BioGRID/HPRD) [PMID 16713569]; NPM1 (BioGRID) [PMID 23402259, 27684187]; NPRL2 (BioGRID) [PMID 27684187]; NR2C2 (BioGRID) [PMID 30463901]; NSD2 (BioGRID) [PMID 31248990]; NTRK1 (BioGRID) [PMID 25921289]; NUDT11 (BioGRID) [PMID 27684187]; NUFIP2 (BioGRID) [PMID 27684187]; OBSL1 (BioGRID) [PMID 24711643]; OCIAD1 (BioGRID) [PMID 26344197]; OGT (BioGRID) [PMID 32994395]; OTUB1 (IntAct/BioGRID) [PMID 26752685]; OTUD4 (BioGRID) [PMID 27684187]; PABPC1 (IntAct/BioGRID/HPRD) [PMID 10373504, 26344197, 27684187].
PCBP1 interacts with PAICS (BioGRID) [PMID 26344197, 35831314]; PAK1 (IntAct/DIP) [PMID 17389360]; PAN2 (BioGRID) [PMID 23398456]; PARP1 (BioGRID) [PMID 35102251]; PCBP2 (IntAct/BioGRID/HPRD) [PMID 16713569, 23640898, 26344197, 27684187, 35831314]; PCBP3 (BioGRID) [PMID 23640898, 33961781]; PCBP4 (IntAct/BioGRID/HPRD) [PMID 16713569, 23640898]; PCGF2 (BioGRID) [PMID 19727227]; PDCD6 (BioGRID) [PMID 26344197]; PDLIM7 (IntAct/BioGRID) [PMID 16713569]; PELO (BioGRID) [PMID 27684187]; PEX3 (IntAct/BioGRID) [PMID 30021884]; PFKM (BioGRID) [PMID 22863883]; PFKP (BioGRID) [PMID 22863883]; PHB1 (BioGRID) [PMID 27025967]; PHF19 (IntAct/BioGRID) [PMID 27705803]; PHF3 (BioGRID) [PMID 27684187]; PHGDH (IntAct) [PMID 28877994]; PIAS1 (BioGRID) [PMID 34537242]; PIH1D1 (BioGRID) [PMID 28515276]; PIK3CA (IntAct/BioGRID) [PMID 26186194, 28514442, 33961781]; PIK3CB (IntAct/BioGRID) [PMID 26186194, 28514442, 33961781]; PIK3R1 (IntAct/BioGRID) [PMID 26186194, 28514442, 33961781]; PITPNB (BioGRID) [PMID 26344197]; PKM (BioGRID) [PMID 22939629, 26344197].
PCBP1 interacts with PKN1 (BioGRID) [PMID 35102251]; PLEC (BioGRID) [PMID 35831314]; PLEKHA4 (BioGRID) [PMID 31091453]; PLEKHA7 (IntAct) [PMID 28877994]; PML (BioGRID) [PMID 28963376]; POLD1 (BioGRID) [PMID 27684187]; POLH (BioGRID) [PMID 25268038]; POLR2A (BIND) [PMID 15899964]; POT1 (BioGRID) [PMID 20811636]; PPA2 (BioGRID) [PMID 35831314]; PPAN (BioGRID) [PMID 27684187]; PPIE (BioGRID) [PMID 27684187]; PPIG (IntAct/BioGRID) [PMID 22365833, 27684187]; PPIL3 (IntAct/BioGRID) [PMID 22365833]; PPP1CC (BioGRID) [PMID 27684187]; PPP1R15A (IntAct) [PMID 29109149]; PPP6C (BioGRID) [PMID 27684187]; PPT1 (BioGRID) [PMID 26217791]; PRC1 (BioGRID) [PMID 31586073]; PRDX2 (BioGRID) [PMID 26344197, 27684187]; PRKDC (BioGRID) [PMID 35102251]; PRKN (IntAct/BioGRID) [PMID 25959826, 32929329, 35256949, 35509820, 35987950]; PRKRA (BioGRID) [PMID 27684187]; PRMT1 (BioGRID) [PMID 34728620]; PRPF3 (IntAct/BioGRID) [PMID 22365833].
PCBP1 interacts with PRPF4 (BioGRID) [PMID 27684187]; PRPF6 (BioGRID) [PMID 27684187]; PRPF8 (IntAct/BioGRID) [PMID 22365833, 28515276]; PSAT1 (BioGRID) [PMID 26344197]; PSMA3 (BioGRID) [PMID 30009671]; PTBP1 (IntAct/BioGRID/HPRD) [PMID 16713569, 26344197, 27684187]; PTBP3 (BioGRID) [PMID 27684187]; PUF60 (IntAct/BioGRID/HPRD) [PMID 16713569]; QKI (IntAct/BioGRID/HPRD) [PMID 16713569]; RAB1A (BioGRID) [PMID 35831314]; RABEP2 (BioGRID) [PMID 33961781]; RACGAP1 (BioGRID) [PMID 27684187]; RACK1 (BioGRID) [PMID 26344197, 35102251]; RAD18 (BioGRID) [PMID 31076518]; RAF1 (BioGRID) [PMID 36244648]; RAI14 (BioGRID) [PMID 35102251]; RALY (IntAct/BioGRID/HPRD) [PMID 16713569, 27684187]; RAN (BioGRID) [PMID 27684187]; RANGAP1 (BioGRID) [PMID 35102251]; RARA (BioGRID) [PMID 23402259, 27684187]; RASSF10 (IntAct/BioGRID) [PMID 24366813]; RASSF9 (IntAct/BioGRID) [PMID 24366813]; RBBP6 (BioGRID) [PMID 27684187]; RBFOX2 (IntAct/BioGRID) [PMID 30217970, 32296183]; RBL2 (BIND) [PMID 15525513].
PCBP1 interacts with RBM10 (BioGRID) [PMID 30217970]; RBM11 (IntAct/BioGRID/HPRD) [PMID 16713569]; RBM12 (BioGRID) [PMID 26344197]; RBM14 (BioGRID) [PMID 30217970]; RBM17 (BioGRID) [PMID 27684187]; RBM3 (IntAct/BioGRID) [PMID 32296183]; RBM39 (IntAct/DIP/BioGRID) [PMID 17389360, 27684187, 28302793, 35271311]; RBM42 (IntAct/BioGRID/HPRD) [PMID 16713569]; RBM45 (IntAct/BioGRID) [PMID 26979993]; RBM47 (BioGRID) [PMID 29395067]; RBPMS2 (IntAct/BioGRID) [PMID 32296183]; RBX1 (BioGRID) [PMID 30349055]; RC3H1 (BioGRID) [PMID 30209976]; RC3H2 (BioGRID) [PMID 30209976]; RECQL (BioGRID) [PMID 27684187]; RECQL4 (BioGRID) [PMID 29229926]; REPIN1 (BioGRID) [PMID 27684187]; RFC1 (BioGRID) [PMID 27684187]; RFC3 (BioGRID) [PMID 27684187]; RFC5 (BioGRID) [PMID 27684187]; RIN3 (IntAct/BioGRID) [PMID 32552912]; RIOK1 (BioGRID) [PMID 21081503]; RNF113A (BioGRID) [PMID 35819319]; RNF31 (BioGRID) [PMID 27545878]; RNF43 (BioGRID) [PMID 35676246].
PCBP1 interacts with RNF8 (BioGRID) [PMID 35831895]; RPL10 (BioGRID) [PMID 27684187]; RPL11 (BioGRID) [PMID 27684187]; RPL12 (BioGRID) [PMID 27684187]; RPL13 (BioGRID) [PMID 35102251]; RPL13A (BioGRID) [PMID 27684187]; RPL14 (BioGRID) [PMID 27684187, 35102251]; RPL15 (BioGRID) [PMID 27684187]; RPL18 (BioGRID) [PMID 27684187]; RPL18A (BioGRID) [PMID 27684187]; RPL19 (BioGRID) [PMID 27684187]; RPL23 (BioGRID) [PMID 27684187]; RPL24 (BioGRID) [PMID 27684187]; RPL26 (BioGRID) [PMID 27684187]; RPL27 (BioGRID) [PMID 27684187]; RPL27A (BioGRID) [PMID 27684187]; RPL28 (BioGRID) [PMID 27684187]; RPL3 (BioGRID) [PMID 27684187]; RPL30 (BioGRID) [PMID 27684187]; RPL31 (BioGRID) [PMID 27684187]; RPL35A (BioGRID) [PMID 27684187]; RPL36 (BioGRID) [PMID 27684187]; RPL38 (BioGRID) [PMID 35102251]; RPL4 (BioGRID) [PMID 27684187]; RPL5 (BioGRID) [PMID 27684187].
PCBP1 interacts with RPL6 (BioGRID) [PMID 27684187]; RPL7 (BioGRID) [PMID 27684187]; RPL7A (BioGRID) [PMID 27684187]; RPL8 (BioGRID) [PMID 27684187]; RPL9 (BioGRID) [PMID 27684187]; RPL9P7 (BioGRID) [PMID 27684187]; RPL9P8 (BioGRID) [PMID 27684187]; RPLP0 (BioGRID) [PMID 27684187]; RPLP2 (BioGRID) [PMID 27684187]; RPN1 (IntAct) [PMID 28877994]; RPRD1B (IntAct) [PMID 28877994]; RPS14 (BioGRID) [PMID 27684187]; RPS15A (BioGRID) [PMID 27684187]; RPS16 (BioGRID) [PMID 27684187]; RPS2 (BioGRID) [PMID 27684187]; RPS20 (BioGRID) [PMID 35102251]; RPS23 (BioGRID) [PMID 27684187]; RPS25 (BioGRID) [PMID 27684187, 35102251]; RPS26 (BioGRID) [PMID 27684187]; RPS3A (BioGRID) [PMID 27684187]; RPS4X (BioGRID) [PMID 27684187, 35102251]; RPS6 (BioGRID) [PMID 27684187]; RPS6KB2 (BioGRID) [PMID 25324306]; RPS8 (BioGRID) [PMID 27684187]; RPS9 (BioGRID) [PMID 27684187].
PCBP1 interacts with RPSA (IntAct) [PMID 28877994]; RRBP1 (IntAct) [PMID 28877994]; RRP1 (BioGRID) [PMID 27684187]; RRP15 (BioGRID) [PMID 27684187]; RRP1B (IntAct) [PMID 20926688]; RSPRY1 (IntAct) [PMID 28877994]; RUVBL1 (BioGRID) [PMID 17643375]; RUVBL2 (BioGRID) [PMID 17643375]; SAFB (IntAct) [PMID 28877994]; SART1 (BioGRID) [PMID 27684187]; SDC4 (IntAct) [PMID 28877994]; SEC13 (IntAct) [PMID 28877994]; SEC23A (IntAct) [PMID 28877994]; SEC23B (IntAct) [PMID 28877994]; SEC24C (IntAct) [PMID 28877994]; SEH1L (IntAct) [PMID 28877994]; SEMA7A (IntAct) [PMID 28877994]; SEPHS1 (IntAct) [PMID 28877994]; SEPTIN2 (IntAct/BioGRID) [PMID 28877994, 35102251]; SEPTIN7 (IntAct) [PMID 28877994]; SERPINH1 (IntAct/BioGRID) [PMID 28877994, 35831314]; SET (IntAct) [PMID 28877994]; SETD1A (IntAct) [PMID 28877994]; SETMAR (IntAct/BioGRID) [PMID 28514442]; SF1 (IntAct/BioGRID) [PMID 27684187, 28877994].
PCBP1 interacts with SF3A2 (IntAct/BioGRID) [PMID 17332742]; SF3B3 (BioGRID) [PMID 35102251]; SFPQ (IntAct/BioGRID) [PMID 27684187, 28877994]; SGF29 (IntAct) [PMID 28877994]; SGTA (IntAct) [PMID 28877994]; SH3GL1 (IntAct) [PMID 28877994]; SH3KBP1 (IntAct) [PMID 28877994]; SHKBP1 (IntAct) [PMID 28877994]; SIPA1L3 (IntAct) [PMID 28877994]; SKP1 (BioGRID) [PMID 28963376]; SLBP (IntAct) [PMID 28877994]; SLC25A1 (BioGRID) [PMID 27684187]; SLC25A5 (BioGRID) [PMID 27684187]; SMAD2 (BioGRID) [PMID 27684187]; SMARCAD1 (BioGRID) [PMID 21549307]; SMC1A (BioGRID) [PMID 27684187]; SMC2 (BioGRID) [PMID 35102251]; SMC3 (BioGRID) [PMID 27684187]; SMN1 (IntAct) [PMID 28877994]; SMN2 (IntAct) [PMID 28877994]; SMTN (IntAct) [PMID 28877994]; SMURF1 (BioGRID) [PMID 28963376]; SNAI1 (BioGRID) [PMID 29331416]; SNCG (BioGRID) [PMID 26344801]; SNRNP70 (IntAct/BioGRID) [PMID 28877994, 29802200].
PCBP1 interacts with SNRPA (IntAct/BioGRID) [PMID 25416956, 31515488, 32296183]; SNRPD2 (BioGRID) [PMID 27684187]; SNW1 (IntAct/BioGRID) [PMID 20467437, 28877994]; SNX9 (IntAct) [PMID 28877994]; SOD1 (BioGRID) [PMID 26344197]; SORBS1 (IntAct) [PMID 28877994]; SORBS2 (IntAct) [PMID 28877994]; SP1 (BIND) [PMID 15780936]; SPINT1 (IntAct) [PMID 28877994]; SPRTN (BioGRID) [PMID 33567341]; SPTAN1 (IntAct) [PMID 28877994]; SPTBN1 (IntAct) [PMID 28877994]; SQSTM1 (IntAct) [PMID 28877994]; SRC (IntAct) [PMID 28877994]; SRP72 (BioGRID) [PMID 27684187]; SRPK1 (IntAct/BioGRID) [PMID 23602568, 27684187]; SRPK2 (IntAct/BioGRID) [PMID 23602568, 26167880]; SRPK3 (BioGRID) [PMID 23602568]; SRRM1 (BioGRID) [PMID 27684187]; SRRM2 (IntAct) [PMID 28877994]; SRRT (IntAct) [PMID 28877994]; SRSF3 (IntAct/BioGRID/HPRD) [PMID 16713569, 27684187, 35102251]; SRSF6 (BioGRID) [PMID 27684187]; SSR1 (IntAct) [PMID 28877994]; STAU1 (BioGRID) [PMID 23125841, 27684187, 36232890].
PCBP1 interacts with STIP1 (BioGRID) [PMID 26344197, 33239621]; STOML2 (IntAct) [PMID 28877994]; STON2 (IntAct) [PMID 28877994]; STUB1 (BioGRID) [PMID 28963376]; SYNCRIP (BioGRID) [PMID 27684187]; TAF1 (BIND) [PMID 15899964, 15988478]; TAF10 (BioGRID) [PMID 17643375]; TAF15 (BioGRID) [PMID 27684187]; TAGLN2 (BioGRID) [PMID 35102251]; TALDO1 (BioGRID) [PMID 26344197]; TARDBP (BioGRID) [PMID 20020773, 22939629, 27684187]; TBX5 (BioGRID) [PMID 35182466]; TCERG1 (BioGRID) [PMID 15456888]; TCF3 (BioGRID) [PMID 22354994]; TCP1 (BioGRID) [PMID 35102251]; TERF2 (BioGRID) [PMID 20811636]; TFDP1 (IntAct/BioGRID) [PMID 27705803]; TGFB1 (BioGRID) [PMID 27684187]; THAP11 (IntAct) [PMID 22673507]; THRAP3 (BioGRID) [PMID 27684187]; TIA1 (BioGRID) [PMID 26344197]; TIAL1 (BioGRID) [PMID 26344197]; TIGAR (BioGRID) [PMID 26344197]; TIPARP (BioGRID) [PMID 35439318]; TJP1 (BioGRID) [PMID 35102251].
PCBP1 interacts with TKT (BioGRID) [PMID 26344197]; TLE5 (IntAct/BioGRID) [PMID 32296183]; TLN1 (BioGRID) [PMID 35102251]; TMPO (BioGRID) [PMID 27684187, 28902428]; TNFAIP3 (BioGRID) [PMID 34839354]; TNIK (IntAct) [PMID 17353931]; TNRC6B (BioGRID) [PMID 27684187]; TOP2A (BioGRID) [PMID 35102251]; TP53 (BIND/BioGRID) [PMID 15780936, 16009130, 23443559, 34795231]; TRAF6 (IntAct) [PMID 17353931]; TRIAP1 (BioGRID) [PMID 26344197]; TRIM25 (IntAct/BioGRID) [PMID 22810585, 28963376]; TRIM28 (BioGRID) [PMID 27684187, 28963376]; TRIM31 (BioGRID) [PMID 34650049]; TRIM56 (BioGRID) [PMID 28963376, 30281912]; TRIM67 (BioGRID) [PMID 36215168]; TRIP4 (BioGRID) [PMID 27684187]; TRIP6 (BioGRID) [PMID 26344197]; TRMT1L (BioGRID) [PMID 27684187]; TRUB2 (BioGRID) [PMID 27684187]; TSC22D1 (IntAct) [PMID 17353931]; TSC22D4 (IntAct/BioGRID/HPRD) [PMID 16713569]; TUBA4A (BioGRID) [PMID 27684187]; TUBB (BioGRID) [PMID 27684187]; TUBB2A (BioGRID) [PMID 22863883].
PCBP1 interacts with TUBB4B (BioGRID) [PMID 27684187]; TUBB6 (BioGRID) [PMID 22863883]; TUBGCP3 (BioGRID) [PMID 23443559]; TUFM (BioGRID) [PMID 27684187, 35102251]; TXN (BioGRID) [PMID 27684187]; U2AF2 (BioGRID) [PMID 26641092, 27684187]; U2SURP (BioGRID) [PMID 27684187]; UBAP2L (BioGRID) [PMID 35102251]; UBE2L6 (BioGRID) [PMID 27684187]; UBE2M (BioGRID) [PMID 26344197]; UBE2O (BioGRID) [PMID 36273042]; UBE3C (BioGRID) [PMID 28963376]; UBE4A (BioGRID) [PMID 28963376]; UBL4A (BioGRID) [PMID 23246001]; UBL5 (BioGRID) [PMID 27684187]; UBQLN2 (BioGRID) [PMID 33277362]; UBR5 (BioGRID) [PMID 31365120]; UFL1 (BioGRID) [PMID 32807901]; UGP2 (IntAct/BioGRID/HPRD) [PMID 16713569]; UNK (BioGRID) [PMID 25737280]; UPF1 (BioGRID) [PMID 27684187, 35102251]; UPF3B (BioGRID) [PMID 27684187]; UTP4 (BioGRID) [PMID 27684187]; VCAM1 (IntAct/BioGRID) [PMID 19738201, 22623428]; VCP (BioGRID) [PMID 35562734].
PCBP1 interacts with VHL (IntAct) [PMID 17353931]; VIRMA (BioGRID) [PMID 29507755]; VPS33A (BioGRID) [PMID 29778605]; WARS1 (BioGRID) [PMID 35831314]; WBP11 (IntAct) [PMID 16713569]; WDR33 (BioGRID) [PMID 27684187]; WDR5 (BioGRID) [PMID 33022573]; WDR76 (BioGRID) [PMID 31353912]; WEE1 (IntAct/BioGRID) [PMID 25852190]; WRAP53 (BioGRID) [PMID 33961781]; WRAP73 (IntAct) [PMID 17353931]; WWP1 (BioGRID) [PMID 29635000]; WWP2 (BioGRID) [PMID 27684187, 31048545]; XIAP (BioGRID) [PMID 30778852]; XRCC5 (BioGRID) [PMID 27684187, 35102251]; XRCC6 (BioGRID) [PMID 30585729]; YAF2 (IntAct/BioGRID) [PMID 27705803]; YAP1 (BioGRID) [PMID 27684187]; YBX1 (BioGRID) [PMID 27684187]; YWHAE (BioGRID) [PMID 20462248, 27684187]; YWHAQ (BioGRID) [PMID 27684187]; YWHAZ (IntAct) [PMID 15161933]; ZBTB2 (BioGRID) [PMID 33301849]; ZC2HC1A (BioGRID) [PMID 27684187]; ZC3H18 (BioGRID) [PMID 29298432].
PCBP1 interacts with ZC3H7A (BioGRID) [PMID 30995489]; ZCCHC10 (IntAct/BioGRID) [PMID 22365833]; ZNF281 (BioGRID) [PMID 27684187]; ZNF384 (HPRD) [PMID 16510139]; ZNF622 (BioGRID) [PMID 27684187]; ZNF830 (IntAct/BioGRID) [PMID 22365833]; ZRANB1 (BioGRID) [PMID 35944360].